# Geniculate group, ventral thalamus

Organism: Mus musculus (genes given as human orthologs)
Source: Harmonizome dataset Allen Brain Atlas Adult Mouse Brain Tissue Gene Expression Profiles
Set type: tissue
Association: gene-tissue associations by differential expression of gene across tissues
Measurement: gene expression by in situ hybridization

High expression (436):
OR7C2, AP1S3, IQCH, PSTPIP2, DDX25, RMC1, NUP35, UQCRC2, COG4, TRIM33, TPRG1, OSR2, SMAD6, NIPA1, DTX3L, OMD, MAGEB18, COQ8A, CFAP70, ASCC2, SERPINB2, SCIN, SAP30BP, SNX2, CZIB,
EFCC1, ADORA1, LRRD1, DLAT, TELO2, IRF2, LNX1, SLC25A51, IRF6, SLC23A1, CHST6, WRN, SRA1, RABGAP1L, PNPLA1, ARL1, THPO, TMEM116, SLC24A3, CYP11A1, TEX30, ZFC3H1, CAMK1D, TIPE3, RAP1B,
RBP2, UHRF2, SPATA4, CDC14B, CHCHD5, PPP2R3A, BORCS5, VDAC1, RRS1, NUDT19, ACSL4, KPNA3, TAGAP, BCCIP, MMGT1, TIMM29, IL17RE, ABCA3, FCAMR, PSMD6, AGK, BRI3BP, ARHGEF26, ZNF616, MANEA,
LRRCC1, MINDY3, CEND1, DNM2, PHETA2, DLST, FUCA1, CECR2, SLC10A3, AKAP14, SH3BP5, VCL, PKP2, CRLS1, NUP37, ARPC5, TPGS2, ARF4, MRPS24, MYCL, MBNL3, TAB2, AK4, ADCY9, CXorf65,
MCAT, TSPYL1, SFSWAP, THYN1, ARMCX2, KCNQ2, IL7R, TTC36, POLR2G, TRAIP, ATL3, MVD, ERCC3, FKRP, FGFR1OP2, GDAP1L1, ORC6, RASGRP4, NSMCE3, EIF4G1, ATP5PD, TEKT3, GOLGA2, SIN3B, CPA3,
CYB5R4, MCTS1, RNF14, DNAH10, CASZ1, ITIH4, CRPPA, LSS, TAS2R4, RAB3IP, WDR5, NEU1, NARS2, CLPX, PFKFB2, MRPL1, PNLIPRP2, ANTXRL, TP73, KRT12, ATF1, AP3D1, SULT1C2, GABBR2, TTC8,
ABHD16B, RTP2, TCN2, FOXN2, TSPAN7, SEMA6A, TSPAN2, MRPS17, GARS1, OR2T1, SURF6, MGAT4A, CIMIP5, PEAK1, NIFK, BAZ1B, PABPC1, E2F6, PTCHD3, SFMBT2, MYH11, ABO, ZNF706, TNNT1, SDHC,
PRSS35, CPNE4, TANC1, VPS37B, VAV1, ZNF672, IL13RA2, NEK1, OR8H1, SLC24A2, HMCES, CDNF, CCDC175, MTCL3, APOL6, NPY2R, VPS28, GZMA, EVA1B, FLOT1, SF3B5, P2RX7, SEH1L, IGFALS, RIPPLY2,
ZNF76, SLC75A1, RNF19A, ALDH3A2, TNFRSF25, CDH24, POMGNT2, PIH1D1, KLK8, SLAMF1, ANKMY1, XPA, LMO7, EXTL3, ZFP92, CEP15, ATM, SPZ1, KBTBD2, PGM5, BCL7C, KCNJ13, PEX6, FRZB, HSD17B12,
NUP58, WDR62, PPARD, EIF5A, COPS8, RAPGEF6, GALNT6, POU4F3, YWHAQ, MTCH1, PYROXD1, PTPRG, SLC44A5, IL2RA, ZXDC, SACK1G, SYCE2, MORC3, CTRC, FBXL8, GTF2I, MED24, VPS54, CSTPP1, COMMD3,
CCDC157, CFAP95, HMGCL, SIRAL2, TRIT1, TDRD5, CFAP276, DPH1, SLC50A1, HTR7, GALE, UTP25, TAFA4, VANGL1, SOCS6, OSMR, ATXN2, DR1, C1RL, TMEM245, IPO7, SLC1A5, PKHD1L1, TMEM248, LZTR1,
EDARADD, CDC42SE2, RNF168, NKAPL, ADAMTS15, KLHL28, RERG, ARHGAP39, SETD3, CPT1C, TRIM42, ZDHHC5, JAGN1, VEGFC, FIMP1, FBXO11, BOK, TNMD, FPR2, MAPK8IP2, NUDT17, COL22A1, MRPS11, ST7, ACKR3,
BANP, BBOF1, CASKIN1, ULBP1, COX7A2, NUDCD3, AQP11, MAPK14, LARGE2, FGF13, VSX1, OTULINL, ZP3, MBD1, BCL9, FYN, BOLL, NRP1, SIGLECL1, KRT27, FMN1, TBC1D7, PLCB2, HSD17B4, EIF3H,
ARCN1, SLITRK4, OXCT1, INPP1, USH2A, CIBAR1, HERC6, CETN1, UNC5C, GPR152, DYTN, MMRN1, DTWD1, ITGA1, MID1IP1, POP5, TMEM9B, ALAS1, HNRNPC, RAPGEF3, WAC, DPPA5, DGKA, PLB1, OGFRL1,
ING1, TAF12, ARHGEF25, WDR36, GGT7, TMPRSS3, MYO9A, ZNF416, PCDHA7, RPRD1A, DIO2, BCORL1, B4GALNT3, CKAP4, CCDC122, NME4, TRIM65, ST14, ZSWIM1, XYLT2, AS3MT, AMN, UBE2C, FOXI2, TLE1,
ALDH6A1, MSANTD4, HDAC1, TWIST1, RAB37, SF3B3, PRXL2C, CSRP1, PTP4A2, CS, NDUFB7, RNF43, RAMAC, DCAF4, DESI1, NECTIN3, WHR1, KRIT1, FBXW4, MORC1, HAO2, POLR3E, CLIC6, NOCT, ATG9A,
TGS1, RAB10, CLIP1, EGFL7, TAF1B, MEF2A, RPL11, SLC12A2, DNAJC10, NPAT, RAB5IF, LEF1, TEX36, RDH10, IDH3A, SIPA1L3, STOML2, EIF4G3, TMEM167B, SKIC2, ZFAND2B, GJC1, PALM2AKAP2, CCT5, OR5J2,
ERCC6L2, PTPN3, CHLSN, GPA33, MYSM1, MAGEB5, LAG3, LTV1, SSX2IP, C1orf216, NIBAN1

Low expression (565):
AXDND1 SPAG11B GTSE1 SLPI CD300LD NUDCD2 CHAF1B CAPSL DPPA4 SUSD3 GRM2 EDN2 LSM12 TMCO5A FTCD AKR1B10 FBXL7 AVPR1A TMPRSS11A ANGPTL3 CD300LG RPA2 XIRP1 GDPD3 MYH7
PATL1 PJVK OTX1 HCK MIA2 GP1BB GALNT12 STK40 CASP3 LTBR ASB15 OPN1LW PIK3AP1 DKK4 DDIT4L LGSN PCSK9 POU3F4 MYO15A SPACA3 ERICH6B DIPK2A PLAC8 SULT6B1 CDK15
GPR149 RPAP1 GPX5 EPO CIMAP1C CCNE2 MRPL19 USP50 BPI IMPDH1 KRT75 EPYC SLC7A6OS ZNF879 LAIR1 TCF21 CDC50B STK11IP GJA8 CDKN1A SMPDL3A KCTD8 CD80 RASAL3 FASTKD5
TJP3 SH2D1B SEMA3A CCDC180 ABCC9 HERC4 GOT1L1 TSPAN32 PAK4 GTF3A STYXL1 COL4A3 APOA1 BSDC1 TMPRSS11F RAC2 FNDC11 OR51B6 SAMD11 PDYN HESX1 SFTPC PADI4 PTF1A MYO10
MMP3 NSUN3 WDR46 MAT1A PTCRA CATSPER3 KASH5 AGBL2 LRRC43 DNAAF5 CST7 FYB1 ZNF2 FREM2 ZFP82 PBDC1 MIA KIF2C A3GALT2 ATOH1 ZNF566 DNAJB13 HM13 INHBE SPIDR
FIGLA IGSF1 GLIS1 EBF2 RFC3 APOA5 ESYT3 ERVFRD-1 SLC5A2 MS4A13 AFM ERICH1 PODNL1 RAB32 PRKAG3 CLEC1A CPNE3 MYOT PCDHB14 ELF3 SH2B2 PCDHB5 HOXC11 CXCR2 ISG20
RAB29 NMB IFT172 CRYBA2 SLC35F2 MR1 F2RL2 CYP1A1 PPP1R3B ZMIZ1 BPIFA2 MOB1A PNLIP NDUFB4 TTC29 HMMR RAD51B FGF23 HPDL ACTBL2 SLC26A8 HMGXB4 KLHL10 NOG NPHP1
GPR55 HMGB4 CD180 SPATA31F1 FBXO36 SPSB2 HOXC6 APLF AMHR2 XIRP2 DNAAF11 UBASH3A NUDT16 PLSCR1 GCNT2 SCAPER ZFP90 RYR1 TATDN3 GGCX LCMT2 CTSE TNFRSF13C VGLL1 CLN3
SLC22A1 EMP3 MMP27 TNNI3 CD79B CYB5D1 APOC2 DTYMK GARNL3 AFAP1L1 TSTD2 TMEM132D E2F3 RHBDL3 CHIA PDGFD BRCA1 OR10S1 GREM1 ZNF688 YARS2 ZNF3 HOXA4 ZC3HC1 PARP9
MAPK12 ANKRD1 ZFAND2A DNAAF6 ART1 C1orf52 CCR7 RNF138 TSEN15 SULT1C3 RGCC NME5 ISG15 HOXB6 IRX3 PHOX2A MYO1A PLP2 KLK5 GP6 KLK14 SERPINI2 PLEKHS1 CDC6 INSL6
PROKR2 METTL14 PACC1 LOC100505478 POLQ NFKB2 LRP2BP INCENP KLHL14 SHKBP1 TAPBP GPC2 SH2D1A JCAD XPNPEP2 HNMT LETM2 HMBS PARD6A RHBDL2 CABP4 LMAN1L HMGCLL1 HSPA13 PTH
CLDN4 MCM6 ADAM33 PATZ1 G3BP1 MEOX2 DRC3 TLR7 TEX35 SPATA9 RNASE9 HAPSTR1 TGM6 PTPRC FOXS1 UBQLN2 DUSP7 ALOX5 KCNMB1 UBE2L6 CD274 FZD6 PKD1L1 ERAS SORCS1
SELE KYAT1 MAJIN GBX1 CFTR KCNJ8 VILL DNAH8 NYX F10 PMEPA1 RIPOR3 BMP10 OR1I1 GMNN FAM216B FBLN2 SLC19A2 CASP14 DACT2 CETN3 CLEC4A FTMT SPECC1L LIN28B
TFPI2 PRDM14 SLC30A1 CCL11 VEZF1 SOWAHB C14orf180 SPEM2 TYMS MSS51 CMC2 RPL3L PPARA LOC100507656 YPEL1 KDF1 ANKS6 TAS2R16 CIMIP2B TUT1 MED9 SMAD5 AASS DACH1 MAN2B1
HELT NKG7 TMEM117 IFT27 SRP14 TCF15 SLC47A1 KDELR2 FREY1 AKR1B1 SLA GATC SATB1 E2F5 CAMP SLC2A4 CUL4B CXorf66 TRMT10A SHROOM1 CDHR2 TACR2 FFAR3 FAM124B WDFY4
TRIM56 IGBP1 KLKB1 TRIB1 FHIT RABIF ZNF595 GSTA3 LARS2 CSN3 RAD17 DMTF1 ZMPSTE24 IL2RG MOGAT1 ASB4 ZNF516 PROP1 FIG4 SIGIRR KCNH7 COXFA4L3 SAXO1 TICRR ZMAT2
ELMOD2 DNLZ CHEK1 HCRTR2 CHPT1 PTCHD4 ZNF449 AIMP1 MYRF TEX264 PSMA8 IL1B CCDC15 SLC33A2 SOX15 SMIM8 KLK3 TUBE1 GNG4 NUAK1 TMEM209 PLA2G4A MINPP1 ALDH3A1 LIPM
SLC22A2 EIF4EBP3 CPA4 ZNF558 LRIF1 NOM1 TLX2 ADCYAP1 TMEM109 CERS5 THUMPD2 SLC40A1 CFAP77 PKD1L3 PPIH PPL IL10 NT5C1A UBIAD1 PDE6H S100A6 MARCHF4 BNIP3L ITGA2B NRIP2
ZC2HC1C SAG RNF183 CARF CXCL3 HIPK3 ANKRD60 SEMA4C RRAS PSMD11 NR2E1 DMBX1 TMEM171 MAP3K20 DRC10 FAM76A GIMAP8 DECR1 LSP1 GK2 CATSPER2 NKAIN3 NTRK2 TEX47 SPATA13
VPREB3 HCN3 ENPEP KLHL1 MAGEA11 KCNH5 CLN6 IL17RC USP29 SSC5D COLEC10 RDH16 STAMBPL1 EML5 DTX1 TMC2 LEO1 MMP7 MAPK3 FECH FOXF2 MYL4 SP7 MCM3AP GMPR
B4GALNT2 ARFGEF1 UTRN GOLGA4 CHSY3 TOR1AIP1 KCNG1 ZNF354A TNFSF18 ZFP64 CEP41 CYP20A1 SMG7 ZNF726 ELAVL1 C17orf58 ZNF32 PTPN9 ITGA5 PCDHA6 MEFV KCNJ1 EXD1 TNFSF13 SYT4
TEAD4 FOSL1 SLC16A5 EPOP MTM1 ADAM7 MRGPRX2 C2CD4A TTC7A HIKESHI LZTS3 GNAI3 ITGA11 EMILIN2 COX15 N4BP3 FGF14 ANKFN1 SCN9A LSM10 TWNK CPSF4L SLC22A12 CCDC9B MED18
ZNF266 DNASE1L3 OSTN ZNF407 ST3GAL1 CLDN12 PRDM2 TMEM252 PPM1G RFC4 PIP5K1B ART5 BCL6B CBLC COL2A1
